microRNA set: Synthesis of substrates in N-glycan biosythesis
Species: Homo sapiens
Database: miEAA, miRPathDB Reactome mature

microRNAs (4):
hsa-miR-34b-3p, hsa-miR-3680-5p, hsa-miR-4659a-5p, hsa-miR-4659b-5p
